adenine nucleotide transmembrane transporter activity
Canis lupus familiaris, Gene Ontology annotations

Enables the transfer of adenine nucleotides (AMP, ADP, and ATP) from one side of a membrane to the other.

Identifier: GO:0000295
Parent terms: is a purine nucleotide transmembrane transporter activity
Child terms with annotated genes: ATP transmembrane transporter activity (12); ADP transmembrane transporter activity (12); 3'-phosphoadenosine 5'-phosphosulfate transmembrane transporter activity (2); NAD transmembrane transporter activity (4); AMP transmembrane transporter activity (2); cyclic-GMP-AMP transmembrane transporter activity (2)
Aspect: molecular function
Evidence codes: IEA electronic annotation

Genes annotated directly (1):
- SLC25A23 (solute carrier family 25 member 23): enables, IEA

Further genes annotated to more specific terms (19):
A0A8I3Q5C3 LOC490131 LRRC8A PANX1 SLC17A9 SLC25A17 SLC25A31 SLC25A4 SLC25A41 SLC25A42 SLC25A47 SLC25A5 SLC25A51 SLC25A53 SLC25A6 SLC35B1 SLC35B2 SLC35B3 SLC46A2
